apical plasma membrane (GO:0016324)
Gallus gallus, miEAA, GO Annotations indirect mature

microRNAs (2):
- gga-miR-23b-5p
- gga-miR-199-5p
